# box H/ACA snoRNP complex

Organism: Aspergillus nidulans FGSC A4
Source: Gene Ontology annotations
Aspect: cellular component
Evidence codes: IBA biological aspect of ancestor; IEA electronic annotation

A box H/ACA small nucleolar ribonucleoprotein complex located in the nucleolus that catalyzes pseudouridylation of ribosomal RNA residues. The complex is composed of four different core proteins that assemble onto a H/ACA guide RNA scaffold that identifies specific uridines in rRNA for modification during ribosome synthesis.

Genes annotated directly (3):
- ANIA_00984 (pseudouridine synthase PUS7): part of, IEA
- ANIA_01319 (uncharacterized protein): part of, IEA
- ANIA_10712 (H/ACA ribonucleoprotein complex subunit GAR1/NAF1): part of, IBA; IEA

Genes annotated directly: part of, IBA (4):
ANIA_00695, ANIA_08254, ANIA_08724, cbf5

Identifier: GO:0031429
Synonyms: box H/ACA small nucleolar ribonucleoprotein complex; box H/ACA snoRNP pseudouridylase complex
Parent terms: is a box H/ACA RNP complex; is a nuclear protein-containing complex; is a catalytic complex; part of nucleolus
